Gene set: PMC8102197-41375 2021 1146 MOESM2 ESM.xlsx-genelists-MOLM13 ChIP Menin VTP Dn 150 Krivstov Et Al
Species: Homo sapiens
Database: Enrichr library Rummagene signatures
Study: PMC8102197
Set type: gene sets mined from supplementary tables of open-access papers
Resource: https://rummagene.com/

Labelled down (150):
- ADGRL3 (adhesion G protein-coupled receptor L3)
- ANO6 (anoctamin 6)
- ANP32A (acidic nuclear phosphoprotein 32 family member A)
- ANP32CP (acidic nuclear phosphoprotein 32 family member C, pseudogene)
- ANXA2R (annexin A2 receptor)
- ARHGAP11A (Rho GTPase activating protein 11A)
- ARID1B (AT-rich interaction domain 1B)
- ARID2 (AT-rich interaction domain 2)
- ASF1A (anti-silencing function 1A histone chaperone)
- BARX1 (BARX homeobox 1)
- BAZ2B (bromodomain adjacent to zinc finger domain 2B)
- BCL11A (BCL11 transcription factor A)
- BCL2L11 (BCL2 like 11)
- BCOR (BCL6 corepressor)
- BHLHE22 (basic helix-loop-helix family member e22)
- BMI1 (BMI1 proto-oncogene, polycomb ring finger)
- CDC50A (cell division cycle 50 P4-ATPase accessory subunit A)
- CDK13 (cyclin dependent kinase 13)
- CDK6 (cyclin dependent kinase 6)
- CDKN1B (cyclin dependent kinase inhibitor 1B)
- CDKN2C (cyclin dependent kinase inhibitor 2C)
- CGAS (cyclic GMP-AMP synthase)
- CHRFAM7A (CHRNA7 (exons 5-10) and FAM7A (exons A-E) fusion)
- CHRNA7 (cholinergic receptor nicotinic alpha 7 subunit)
- CKS2 (CDC28 protein kinase regulatory subunit 2)
- CNOT6L (CCR4-NOT transcription complex subunit 6 like)
- CNST (consortin, connexin sorting protein)
- COMMD3-BMI1 (COMMD3-BMI1 readthrough)
- CPEB2 (cytoplasmic polyadenylation element binding protein 2)
- CRADD (CARD and death domain containing adaptor protein)
- DACH1 (dachshund family transcription factor 1)
- DLX5 (distal-less homeobox 5)
- DNAJC1 (DnaJ heat shock protein family (Hsp40) member C1)
- DOCK8 (dedicator of cytokinesis 8)
- DRC8 (dynein regulatory complex subunit 8)
- EEF1A1 (eukaryotic translation elongation factor 1 alpha 1)
- EEF1A1P5 (eukaryotic translation elongation factor 1 alpha 1 pseudogene 5)
- EFNA5 (ephrin A5)
- EGLN1 (egl-9 family hypoxia inducible factor 1)
- EIF4E3 (eukaryotic translation initiation factor 4E family member 3)
- ELF1 (E74 like ETS transcription factor 1)
- EMB (embigin)
- FAF1 (Fas associated factor 1)
- FAM78A (family with sequence similarity 78 member A)
- FCHO2 (FCH and mu domain containing endocytic adaptor 2)
- FLT3 (fms related receptor tyrosine kinase 3)
- FOXD4 (forkhead box D4)
- FOXD4L1 (forkhead box D4 like 1)
- FOXD4L3 (forkhead box D4 like 3)
- FOXD4L4 (forkhead box D4 like 4)
- FOXD4L5 (forkhead box D4 like 5)
- FOXD4L6 (forkhead box D4 like 6)
- FOXP1 (forkhead box P1)
- FOXP2 (forkhead box P2)
- FUT4 (fucosyltransferase 4)
- GFI1 (growth factor independent 1 transcriptional repressor)
- GLCCI1 (glucocorticoid induced 1)
- GNAQ (G protein subunit alpha q)
- GPR27 (G protein-coupled receptor 27)
- GRK2 (G protein-coupled receptor kinase 2)
- H2BC13 (H2B clustered histone 13)
- HIPK3 (homeodomain interacting protein kinase 3)
- HMGA2 (high mobility group AT-hook 2)
- HMMR (hyaluronan mediated motility receptor)
- HMX2 (H6 family homeobox 2)
- HMX3 (H6 family homeobox 3)
- HNRNPF (heterogeneous nuclear ribonucleoprotein F)
- HNRNPU (heterogeneous nuclear ribonucleoprotein U)
- HOXA10 (homeobox A10)
- HOXA11 (homeobox A11)
- HOXA13 (homeobox A13)
- HOXA3 (homeobox A3)
- HOXA7 (homeobox A7)
- HOXA9 (homeobox A9)
- IGF2BP2 (insulin like growth factor 2 mRNA binding protein 2)
- IKZF1 (IKAROS family zinc finger 1)
- IRF2BP2 (interferon regulatory factor 2 binding protein 2)
- JMJD1C (jumonji domain containing 1C)
- KCNN2 (potassium calcium-activated channel subfamily N member 2)
- LRR1 (leucine rich repeat protein 1)
- MAP3K1 (mitogen-activated protein kinase kinase kinase 1)
- MBP (myelin basic protein)
- MEIS1 (Meis homeobox 1)
- MEIS2 (Meis homeobox 2)
- MIER1 (MIER1 transcriptional regulator)
- MLLT10 (MLLT10 histone lysine methyltransferase DOT1L cofactor)
- MSL2 (MSL complex subunit 2)
- MYB (MYB proto-oncogene, transcription factor)
- NAALADL2 (N-acetylated alpha-linked acidic dipeptidase like 2)
- NDUFC1 (NADH:ubiquinone oxidoreductase subunit C1)
- NIPBL (NIPBL cohesin loading factor)
- NR2F1 (nuclear receptor subfamily 2 group F member 1)
- NRIP1 (nuclear receptor interacting protein 1)
- OAZ1 (ornithine decarboxylase antizyme 1)
- PAN3 (poly(A) specific ribonuclease subunit PAN3)
- PARP8 (poly(ADP-ribose) polymerase family member 8)
- PBX3 (PBX homeobox 3)
- PHF10 (PHD finger protein 10)
- PHIP (PHIP subunit of CUL4-Ring ligase complex)
- PIWIL4 (piwi like RNA-mediated gene silencing 4)
- PROK2 (prokineticin 2)
- PTGES3 (prostaglandin E synthase 3)
- PTMA (prothymosin alpha)
- PTPRJ (protein tyrosine phosphatase receptor type J)
- RCC1 (regulator of chromosome condensation 1)
- REEP3 (receptor accessory protein 3)
- RNASEH2B (ribonuclease H2 subunit B)
- RNF220 (ring finger protein 220)
- RREB1 (ras responsive element binding protein 1)
- RSRC1 (arginine and serine rich coiled-coil 1)
- SAP30 (Sin3A associated protein 30)
- SATB1 (SATB homeobox 1)
- SATB2 (SATB homeobox 2)
- SCAF11 (SR-related CTD associated factor 11)
- SENP6 (SUMO specific peptidase 6)
- SHOX2 (SHOX homeobox 2)
- SKIDA1 (SKI/DACH domain containing 1)
- SMC4 (structural maintenance of chromosomes 4)
- SOBP (sine oculis binding protein homolog)
- SOCS2 (suppressor of cytokine signaling 2)
- SP9 (Sp9 transcription factor)
- STXBP5 (syntaxin binding protein 5)
- TAPT1 (transmembrane anterior posterior transformation 1)
- TBC1D5 (TBC1 domain family member 5)
- TCF12 (transcription factor 12)
- TFAP2A (transcription factor AP-2 alpha)
- THSD7A (thrombospondin type 1 domain containing 7A)
- TIFA (TRAF interacting protein with forkhead associated domain)
- TMEM117 (transmembrane protein 117)
- TNPO1 (transportin 1)
- TNRC18 (trinucleotide repeat containing 18)
- TNS3 (tensin 3)
- TRA2B (transformer 2 beta homolog)
- TWF1 (twinfilin actin binding protein 1)
- UNCX (UNC homeobox)
- WDR27 (WD repeat domain 27)
- WEE1 (WEE1 G2 checkpoint kinase)
- WNK1 (WNK lysine deficient protein kinase 1)
- ZBTB33 (zinc finger and BTB domain containing 33)
- ZBTB35 (zinc finger and BTB domain containing 35)
- ZC3H12C (zinc finger CCCH-type containing 12C)
- ZC3HAV1 (zinc finger CCCH-type containing, antiviral 1)
- ZCCHC2 (zinc finger CCHC-type containing 2)
- ZEB2 (zinc finger E-box binding homeobox 2)
- ZFP36L2 (ZFP36 like 2 zinc finger CCCH-type)
- ZIC2 (Zic family zinc finger 2)
- ZMYND11 (zinc finger MYND-type containing 11)
- ZNF280D (zinc finger protein 280D)
- ZNF516 (zinc finger protein 516)
- ZNF521 (zinc finger protein 521)
